Transcription factor: POU4F1 (POU class 4 homeobox 1)
Species: Homo sapiens
Database: ChEA3 tissue library, prostate
Content: genes co-expressed with the factor in samples of this tissue

Co-expressed genes (300):
PAK5, CYP2C19, APLP1, PIERCE1, GRB14, NLGN4X, CYP2C18, YWHAE, CBX4, DUX4L37, RAB3A, NALF2, EDA, SLC43A2, MYADML2, STK32C, CCDC87, BP-2171C21.6, MTND4P20, MPP2, RP11-432M8.17, DMRT2, CSAG3, MAGEE1, LMX1B,
RP11-321E2.10, RP11-364B14.3, ABCD1, OGDH, MEX3B, RBM15B, TIGD3, KDM6A, NKIRAS2, PNMA6A, AIFM1, PRR7, CEP131, TTLL12, SEPTIN3, CYP2C9, KIF3B, TTC3P1, MAGEF1, FXR2, THAP8, PITPNA, DIRAS1, CBX2, AC007325.4,
RCN2, GSR, IGHV3-36, PLEKHB1, KIF1A, CBX8, RP11-432M8.11, ITPRID2, C11orf98, ATP6V1G3, MAGEA2B, C9orf43, CHPT1, TAF15, JPT1, FRG1JP, ASCL4, SBK2, HTR2C, STK32A, RGS9BP, ZNF232, FOXI1, PLSCR5, RP11-71B7.1,
CSAG1, RP11-32B5.1, SLC25A14, ZNF287, SLC25A11, PIK3R2, RP11-432M8.8, GTF2A1, DBN1, TRIM43CP, HNRNPA1P16, THEM6, MYH10, EMC6, HNRNPUL2-BSCL2, PODXL2, STIP1, LIMCH1, MRPL12, TRIM43B, ALKBH5, FRG1BP, MRFAP1, YAP1P1, TOP1,
NEIL2, BX255923.2, PSMD3, ADGRL1, EID1, ZIC2, VCX, COPG2, RP11-554D14.4, KDM1B, SREBF1, AL356585.1, AL356585.2, PDXP, PDZD4, EID2, SEPHS1, SS18L1, CSAG4, CSPG5, CLUH, ZNF467, SPIN2B, FECH, WDR88,
SNAP29, HOXC13, RP11-1109M24.15, RP11-321E2.13, PRPS1, ECHS1, HCN2, TXNL4A, MLLT1, ZNF658B, USP54, LYPD8, AC136352.3, EIF4G1, MAGEA6, SF3B2, PNMA6B, CYB5D2, JSRP1, MDH2, PCDH8P1, FAM50A, RP11-496I2.5, PQBP1, CCNE1,
TP53TG3, GFM2, MICU1, RP11-296A16.1, MRPS34, DPCD, CKB, RIBC1, RBM10, PCCB, PRRG1, CBS, GPRC6A, APEX2, ATP6V0A4, TPI1P2, CHLSN, ELAVL1, GPAM, OVOL3, SENP3, TP53TG3B, RAB6B, GSC, C19orf81,
PNMA3, GBF1, IMMT, RIMS4, CDK16, C1QBP, CCDC137, MICU2, ACO2, GHITM, PMPCA, DLL3, TRIM43, CDK5R1, CYREN, FNDC10, PDX1, RUVBL1, PAK4, RPL29, SCAND1, TRIM49, POLRMTP1, NIPSNAP1, ELAC2,
AF131216.1, CDK20, EFNA3, GABRB3, TBCB, FAM120AOS, ODAD3, EIF2AK1, FRAT2, ENTR1, REXO4, ENDOG, WASF3, EN2, EEF1A2, NETO2, PPFIA2, ZMYND19, KRTAP5-8, UBQLN2, SNRNP25, C19orf73, MRM3, CTR9, RPL7A,
MRPL37, SRP14, PLCH1, MAGEA3, RC3H2, DGKQ, PRKAR2B, NONO, TMEM63C, GLDC, SAMD15, TAF6L, SWI5, STRBP, TRUB1, ELL3, DCUN1D5, HDAC2, RAD23B, POLR2E, EVI5L, FAM174A, COX5A, CABLES1, YWHAG,
LPCAT3, TTYH2, SRP9P1, UBA1, ADAM11, RP11-548K12.3, REPIN1, GRB10, FAM199X, BEX3, CLDN23, HSD17B10, NUP210, ACAT1, TBCD, ZNHIT2, MAGEA2, F8A3, ATP6V0E2, MT-CO3, MBLAC2, DDX28, RP5-831C21.1, FGFRL1, R3HCC1,
XPO7, ANKRD24, GSS, ATPAF2, ARL3, PDCD5, CAPRIN1, AHSA1, MRPS27, APEH, CNTROB, CRACD, UNC119, PDAP1, SOX12, MCAT, MAOA, RP11-498E11.2, SSB, TRAP1, SARS2, GRK1, GARIN5A, CAMKK1, LRFN1
